# Potassium channel tetramerisation-type BTB domain

Organism: Homo sapiens
Source: Harmonizome dataset InterPro Predicted Protein Domain Annotations
Set type: protein domain
Association: protein-protein domain associations by sequence similarity to domain signatures
Measurement: association by computational motif search

Genes (51):
KCNA1, KCNA10, KCNA2, KCNA3, KCNA4, KCNA5, KCNA6, KCNA7, KCNB1, KCNB2, KCNC1, KCNC2, KCNC3, KCNC4, KCND1, KCND2, KCND3, KCNF1, KCNG1, KCNG2, KCNG3, KCNG4, KCNRG, KCNS1, KCNS2,
KCNS3, KCNV1, KCNV2, KCTD1, KCTD10, KCTD11, KCTD12, KCTD13, KCTD14, KCTD15, KCTD16, KCTD17, KCTD18, KCTD19, KCTD2, KCTD20, KCTD21, KCTD3, KCTD4, KCTD5, KCTD6, KCTD7, KCTD8, KCTD9, SHKBP1,
TNFAIP1

Link: https://www.ebi.ac.uk/interpro/entry/IPR003131
